Organism: Homo sapiens
Source: GTRD 20.06 (part 10 of 14)
Method: at least one ChIP-seq meta-cluster of the factor in the promoter, -1000 to +100 bp from the transcription start site

Bound genes, continued:
LINC02669, LINC02674, LINC02676, LINC02682, LINC02683, LINC02684, LINC02685, LINC02688, LINC02691, LINC02693, LINC02709, LINC02710, LINC02711, LINC02714, LINC02715, LINC02716, LINC02719, LINC02722, LINC02723, LINC02724, LINC02727, LINC02728, LINC02729, LINC02730, LINC02731,
LINC02733, LINC02734, LINC02735, LINC02739, LINC02742, LINC02743, LINC02746, LINC02747, LINC02749, LINC02753, LINC02756, LINC02757, LINC02761, LINC02762, LINC02763, LINC02764, LINC02766, LINC02772, LINC02774, LINC02777, LINC02784, LINC02790, LINC02798, LINC02800, LINC02804,
LINC02809, LINC02815, LINC02818, LINC02828, LINC02831, LINC02833, LINC02843, LINC02845, LINC02846, LINC02848, LINC02851, LINC02863, LINC02868, LINC02870, LINC02872, LINC02875, LINC02882, LINC02889, LINC02891, LINC02897, LINC02898, LINC02899, LINC02900, LINC02901, LINC02906,
LINC02907, LINC02909, LINC02912, LINC02914, LINC02915, LINC02920, LINC02925, LINC02930, LINC02931, LINC02932, LINC02936, LINC02941, LINC02944, LINC02945, LINC02947, LINC02950, LINC02953, LINC02955, LINC02957, LINC02958, LINC02961, LINC02963, LINC02965, LINC02971, LINC02980,
LINC02981, LINC02982, LINC02983, LINC02984, LINC02985, LINC02987, LINC02990, LINC02991, LINC02995, LINC02997, LINC03002, LINC03008, LINC03009, LINC03011, LINC03013, LINC03014, LINC03015, LINC03016, LINC03017, LINC03018, LINC03019, LINC03020, LINC03021, LINC03023, LINC03025,
LINC03033, LINC03034, LINC03036, LINC03040, LINC03041, LINC03043, LINC03046, LINC03048, LINC03051, LINC03052, LINC03053, LINC03057, LINC03062, LINC03065, LINC03084, LINC03095, LINC03100, LINC03109, LINC03122, LINC03125, LINC03126, LINC03129, LINC03133, LINC03135, LINC03140,
LINC03143, LINC03146, LINC03152, LINC03209, LINC03224, LINC03227, LINC03234, LINC03235, LINGO1, LINGO1-AS1, LINGO1-AS2, LINGO1-AS3, LINGO4, LINS1, LIPA, LIPC, LIPC-AS1, LIPE, LIPG, LIPH, LIPM, LIPT1, LIPT2, LIPT2-AS1, LITAF,
LITATS1, LIX1, LIX1L, LIX1L-AS1, LKAAEAR1, LL0XNC01-250H12.3, LLGL1, LLGL2, LLPH, LLPH-DT, LMAN1, LMAN1L, LMAN2, LMAN2L, LMBR1, LMBR1L, LMBRD1, LMBRD2, LMCD1, LMF1, LMF1-AS1, LMF2, LMLN, LMNA, LMNB1,
LMNB1-DT, LMNB2, LMNTD2, LMNTD2-AS1, LMO1, LMO2, LMO3, LMO4, LMO7, LMO7-AS1, LMOD1, LMOD2, LMTK1, LMTK2, LMTK3, LMX1A, LMX1B, LMX1B-DT, LNC-LBCS, LNC-RHL1, LNCATV, LNCEGFL7OS, LNCMB1, LNCMB2, LNCOC1,
LNCSRLR, LNCTAM34A, LNP1, LNPEP, LNPK, LNX1, LNX1-AS1, LNX1-AS2, LNX2, LOC100127917, LOC100128052, LOC100128059, LOC100128093, LOC100128334, LOC100128362, LOC100128610, LOC100128655, LOC100128770, LOC100128833, LOC100128906, LOC100128939, LOC100129215, LOC100129367, LOC100129422, LOC100129434,
LOC100129456, LOC100129554, LOC100129607, LOC100129616, LOC100129774, LOC100129844, LOC100129847, LOC100129923, LOC100130177, LOC100130268, LOC100130357, LOC100130548, LOC100130587, LOC100130602, LOC100130612, LOC100130731, LOC100130801, LOC100131038, LOC100131041, LOC100131496, LOC100131553, LOC100131736, LOC100132078, LOC100132834, LOC100133225,
LOC100133252, LOC100286962, LOC100287014, LOC100287148, LOC100287243, LOC100287290, LOC100287539, LOC100287808, LOC100287840, LOC100288001, LOC100288073, LOC100288097, LOC100288146, LOC100288172, LOC100288416, LOC100288484, LOC100288637, LOC100288763, LOC100289091, LOC100289206, LOC100289230, LOC100289479, LOC100289518, LOC100418723, LOC100418768,
LOC100418888, LOC100418961, LOC100419046, LOC100419293, LOC100419318, LOC100419512, LOC100419572, LOC100419642, LOC100419654, LOC100419668, LOC100419700, LOC100419704, LOC100419716, LOC100419739, LOC100419774, LOC100419812, LOC100419851, LOC100419859, LOC100419928, LOC100419977, LOC100420053, LOC100420066, LOC100420096, LOC100420114, LOC100420127,
LOC100420211, LOC100420254, LOC100420325, LOC100420347, LOC100420385, LOC100420423, LOC100420532, LOC100420642, LOC100420658, LOC100420683, LOC100420742, LOC100420800, LOC100420845, LOC100420899, LOC100420930, LOC100420981, LOC100420990, LOC100421028, LOC100421093, LOC100421116, LOC100421142, LOC100421165, LOC100421173, LOC100421257, LOC100421259,
LOC100421385, LOC100421465, LOC100421468, LOC100421622, LOC100421658, LOC100421751, LOC100421782, LOC100421868, LOC100421910, LOC100422106, LOC100422190, LOC100422225, LOC100422263, LOC100422267, LOC100422287, LOC100422300, LOC100422317, LOC100422398, LOC100422399, LOC100422418, LOC100422492, LOC100422493, LOC100422497, LOC100422513, LOC100422519,
LOC100422526, LOC100422528, LOC100422549, LOC100422638, LOC100422671, LOC100505774, LOC100505942, LOC100506235, LOC100506271, LOC100506274, LOC100506405, LOC100506444, LOC100506474, LOC100507053, LOC100507250, LOC100507336, LOC100507384, LOC100507562, LOC100533653, LOC100533679, LOC100533727, LOC100652758, LOC100996437, LOC100996660, LOC100996696,
LOC101060000, LOC101060021, LOC101060067, LOC101060119, LOC101926907, LOC101926908, LOC101926948, LOC101926956, LOC101926964, LOC101927018, LOC101927093, LOC101927143, LOC101927237, LOC101927259, LOC101927269, LOC101927344, LOC101927377, LOC101927413, LOC101927414, LOC101927468, LOC101927495, LOC101927513, LOC101927551, LOC101927557, LOC101927572,
LOC101927588, LOC101927605, LOC101927608, LOC101927609, LOC101927657, LOC101927661, LOC101927687, LOC101927702, LOC101927708, LOC101927769, LOC101927793, LOC101927822, LOC101927839, LOC101927847, LOC101927879, LOC101927914, LOC101927993, LOC101928008, LOC101928009, LOC101928053, LOC101928087, LOC101928093, LOC101928188, LOC101928266, LOC101928295,
LOC101928335, LOC101928372, LOC101928389, LOC101928401, LOC101928446, LOC101928450, LOC101928499, LOC101928525, LOC101928532, LOC101928565, LOC101928733, LOC101928782, LOC101928796, LOC101928819, LOC101928855, LOC101928881, LOC101928893, LOC101928894, LOC101928924, LOC101928937, LOC101928965, LOC101928994, LOC101929021, LOC101929053, LOC101929073,
LOC101929104, LOC101929268, LOC101929269, LOC101929270, LOC101929297, LOC101929305, LOC101929372, LOC101929408, LOC101929457, LOC101929488, LOC101929494, LOC101929536, LOC101929538, LOC101929566, LOC101929609, LOC101929657, LOC101929698, LOC101930028, LOC101930276, LOC102467226, LOC102546299, LOC102723305, LOC102723324, LOC102723413, LOC102723536,
LOC102723544, LOC102723566, LOC102723690, LOC102723701, LOC102723834, LOC102723838, LOC102723878, LOC102723971, LOC102724019, LOC102724023, LOC102724087, LOC102724159, LOC102724323, LOC102724434, LOC102724446, LOC102724479, LOC102724511, LOC102724551, LOC102724594, LOC102724637, LOC102724768, LOC102724877, LOC103344931, LOC105274304, LOC105369147,
LOC105369167, LOC105369187, LOC105369306, LOC105369329, LOC105369595, LOC105369728, LOC105369736, LOC105369885, LOC105369908, LOC105369911, LOC105370024, LOC105370047, LOC105370061, LOC105370103, LOC105370409, LOC105370455, LOC105370473, LOC105370489, LOC105370532, LOC105370645, LOC105370654, LOC105370670, LOC105370777, LOC105370781, LOC105370792,
LOC105370921, LOC105370941, LOC105370947, LOC105370969, LOC105370993, LOC105370997, LOC105371022, LOC105371046, LOC105371062, LOC105371079, LOC105371083, LOC105371200, LOC105371240, LOC105371279, LOC105371296, LOC105371335, LOC105371401, LOC105371430, LOC105371559, LOC105371574, LOC105371734, LOC105371735, LOC105371757, LOC105371773, LOC105371789,
LOC105371824, LOC105371887, LOC105371899, LOC105371956, LOC105371993, LOC105372061, LOC105372068, LOC105372107, LOC105372132, LOC105372165, LOC105372244, LOC105372253, LOC105372266, LOC105372295, LOC105372321, LOC105372348, LOC105372424, LOC105372430, LOC105372435, LOC105372441, LOC105372480, LOC105372558, LOC105372705, LOC105372710, LOC105372725,
LOC105372738, LOC105372753, LOC105372969, LOC105372988, LOC105373100, LOC105373220, LOC105373346, LOC105373352, LOC105373411, LOC105373418, LOC105373496, LOC105373643, LOC105373757, LOC105373888, LOC105373974, LOC105374041, LOC105374042, LOC105374088, LOC105374171, LOC105374235, LOC105374328, LOC105374461, LOC105374524, LOC105374593, LOC105374629,
LOC105374645, LOC105374647, LOC105374655, LOC105374780, LOC105374796, LOC105374901, LOC105374971, LOC105375070, LOC105375148, LOC105375166, LOC105375168, LOC105375233, LOC105375303, LOC105375344, LOC105375553, LOC105375556, LOC105375589, LOC105375610, LOC105375614, LOC105375635, LOC105375743, LOC105375781, LOC105375826, LOC105375844, LOC105375875,
LOC105375878, LOC105375888, LOC105375903, LOC105375924, LOC105376034, LOC105376060, LOC105376070, LOC105376292, LOC105376314, LOC105376350, LOC105376412, LOC105376567, LOC105376805, LOC105376892, LOC105376944, LOC105377134, LOC105377155, LOC105377203, LOC105377205, LOC105377329, LOC105377438, LOC105377489, LOC105377603, LOC105377672, LOC105377730,
LOC105377797, LOC105378242, LOC105378305, LOC105378333, LOC105378482, LOC105378933, LOC105379051, LOC105379100, LOC105379109, LOC105379224, LOC105379327, LOC105379342, LOC105379350, LOC107983981, LOC107984010, LOC107984195, LOC107984377, LOC107984399, LOC107984574, LOC107984643, LOC107984807, LOC107984851, LOC107984918, LOC107984948, LOC107984970,
LOC107985020, LOC107985101, LOC107985122, LOC107985213, LOC107985433, LOC107985532, LOC107985579, LOC107985643, LOC107985688, LOC107985792, LOC107986163, LOC107986178, LOC107986208, LOC107986277, LOC107986281, LOC107986337, LOC107986400, LOC107986448, LOC107986453, LOC107986494, LOC107986837, LOC107986951, LOC107987282, LOC110467521, LOC110467522,
LOC110467523, LOC112267977, LOC112268136, LOC112268173, LOC112268198, LOC112268270, LOC112268475, LOC115308161, LOC117779438, LOC119746555, LOC122455340, LOC122526780, LOC124900175, LOC124900179, LOC124900183, LOC124900185, LOC124900186, LOC124900188, LOC124900192, LOC124900193, LOC124900202, LOC124900217, LOC124900220, LOC124900227, LOC124900228,
LOC124900236, LOC124900239, LOC124900242, LOC124900243, LOC124900246, LOC124900256, LOC124900257, LOC124900261, LOC124900265, LOC124900268, LOC124900270, LOC124900271, LOC124900275, LOC124900277, LOC124900284, LOC124900291, LOC124900296, LOC124900299, LOC124900305, LOC124900310, LOC124900311, LOC124900316, LOC124900323, LOC124900324, LOC124900326,
LOC124900330, LOC124900334, LOC124900339, LOC124900343, LOC124900345, LOC124900346, LOC124900352, LOC124900361, LOC124900370, LOC124900372, LOC124900375, LOC124900379, LOC124900383, LOC124900398, LOC124900399, LOC124900402, LOC124900406, LOC124900409, LOC124900410, LOC124900414, LOC124900421, LOC124900427, LOC124900428, LOC124900429, LOC124900430,
LOC124900431, LOC124900440, LOC124900441, LOC124900442, LOC124900448, LOC124900449, LOC124900457, LOC124900469, LOC124900470, LOC124900471, LOC124900473, LOC124900476, LOC124900490, LOC124900500, LOC124900516, LOC124900520, LOC124900521, LOC124900525, LOC124900530, LOC124900531, LOC124900532, LOC124900537, LOC124900540, LOC124900555, LOC124900557,
LOC124900558, LOC124900559, LOC124900562, LOC124900564, LOC124900632, LOC124900637, LOC124900775, LOC124900824, LOC124900885, LOC124901122, LOC124901165, LOC124901186, LOC124901189, LOC124901355, LOC124901405, LOC124901409, LOC124901449, LOC124901499, LOC124901507, LOC124901508, LOC124901582, LOC124901619, LOC124901861, LOC124901990, LOC124902013,
LOC124902062, LOC124902076, LOC124902078, LOC124902081, LOC124902096, LOC124902101, LOC124902105, LOC124902108, LOC124902280, LOC124902324, LOC124902453, LOC124902477, LOC124902479, LOC124902568, LOC124902573, LOC124902623, LOC124902629, LOC124902694, LOC124902709, LOC124902723, LOC124902727, LOC124902752, LOC124902769, LOC124902825, LOC124902828,
LOC124902847, LOC124902860, LOC124902888, LOC124902923, LOC124902964, LOC124903031, LOC124903037, LOC124903101, LOC124903257, LOC124903372, LOC124903398, LOC124903419, LOC124903423, LOC124903436, LOC124903523, LOC124903567, LOC124903574, LOC124903619, LOC124903629, LOC124903667, LOC124903670, LOC124903750, LOC124903770, LOC124903852, LOC124903931,
LOC124903956, LOC124904039, LOC124904048, LOC124904072, LOC124904115, LOC124904151, LOC124904152, LOC124904154, LOC124904362, LOC124904382, LOC124904403, LOC124904411, LOC124904434, LOC124904478, LOC124904522, LOC124904535, LOC124904542, LOC124904544, LOC124904546, LOC124904553, LOC124904580, LOC124904613, LOC124904631, LOC124904640, LOC124904642,
LOC124904668, LOC124904669, LOC124904671, LOC124904686, LOC124904687, LOC124904695, LOC124904701, LOC124904710, LOC124904721, LOC124904767, LOC124904769, LOC124904778, LOC124904795, LOC124904802, LOC124904806, LOC124904812, LOC124904863, LOC124904882, LOC124904890, LOC124904917, LOC124904963, LOC124904965, LOC124904974, LOC124904983, LOC124905013,
LOC124905067, LOC124905068, LOC124905069, LOC124905092, LOC124905119, LOC124905134, LOC124905150, LOC124905170, LOC124905173, LOC124905176, LOC124905258, LOC124905266, LOC124905349, LOC124905716, LOC124905951, LOC124906002, LOC124906013, LOC124906142, LOC124906145, LOC124906146, LOC124906195, LOC124906196, LOC124906209, LOC124906280, LOC124906345,
LOC124906346, LOC124906348, LOC124906379, LOC124906685, LOC124906712, LOC124906892, LOC124907725, LOC124907760, LOC124907880, LOC124907890, LOC124907913, LOC124908064, LOC124909376, LOC124909425, LOC124909446, LOC127814295, LOC128071543, LOC154449, LOC158434, LOC196469, LOC283038, LOC283299, LOC283683, LOC284788, LOC284798,
LOC285097, LOC285804, LOC286083, LOC317727, LOC339298, LOC339685, LOC340512, LOC347097, LOC375196, LOC388248, LOC388282, LOC389199, LOC389602, LOC390251, LOC390282, LOC390332, LOC390846, LOC391092, LOC391711, LOC391713, LOC391741, LOC392145, LOC392266, LOC392787, LOC400026,
LOC400622, LOC400627, LOC400748, LOC401442, LOC401957, LOC440180, LOC441179, LOC441239, LOC442427, LOC442497, LOC613206, LOC642361, LOC643381, LOC644169, LOC644909, LOC645266, LOC645482, LOC645967, LOC646012, LOC646548, LOC646665, LOC647132, LOC651644, LOC729532, LOC729654,
LOC729732, LOC729998, LOC730098, LOC730668, LOC780529, LOC93429, LOH12CR2, LONP1, LONP2, LONRF1, LONRF2, LONRF3, LOX, LOXHD1, LOXL1, LOXL1-AS1, LOXL2, LOXL2-AS1, LOXL3, LOXL4, LPAL2, LPAR1, LPAR2, LPAR3, LPAR5,
LPAR6, LPCAT1, LPCAT2, LPCAT2BP, LPCAT3, LPCAT4, LPGAT1, LPGAT1-AS1, LPIN1, LPIN2, LPIN3, LPL, LPO, LPP, LPP-AS2, LPXN, LRAT, LRATD1, LRATD2, LRBA, LRBA-AS1, LRCH1, LRCH2, LRCH3, LRCH4,
LRCOL1, LRFN2, LRFN3, LRFN4, LRFN5, LRG1, LRGUK, LRIF1, LRIG1, LRIG2, LRIG2-DT, LRIG3, LRIG3-DT, LRIT1, LRMDA, LRP1, LRP1-AS, LRP10, LRP11, LRP11-AS1, LRP12, LRP1B, LRP2, LRP2BP, LRP2BP-AS1,
LRP3, LRP4, LRP4-AS1, LRP5, LRP5L, LRP6, LRP8, LRPAP1, LRPPRC, LRR1, LRRC1, LRRC10B, LRRC14, LRRC14B, LRRC15, LRRC17, LRRC2, LRRC20, LRRC23, LRRC24, LRRC25, LRRC26, LRRC27, LRRC28, LRRC3,
LRRC3-DT, LRRC31, LRRC32, LRRC32-AS1, LRRC34, LRRC34P2, LRRC36, LRRC37A, LRRC37A11P, LRRC37A15P, LRRC37A16P, LRRC37A17P, LRRC37A3, LRRC37A5P, LRRC37A6P, LRRC37A7P, LRRC37B, LRRC38, LRRC3B, LRRC4, LRRC40, LRRC41, LRRC42, LRRC43, LRRC45,
LRRC46, LRRC47, LRRC49, LRRC4B, LRRC4C, LRRC51, LRRC52-AS1, LRRC53, LRRC56, LRRC57, LRRC58, LRRC59, LRRC61, LRRC63, LRRC66, LRRC69, LRRC7, LRRC70, LRRC71, LRRC72, LRRC73, LRRC74B, LRRC75A, LRRC75B, LRRC77P,
LRRC78P, LRRC8A, LRRC8B, LRRC8C, LRRC8C-DT, LRRC8D, LRRC8E, LRRC9, LRRCC1, LRRD1, LRRFIP1, LRRFIP2, LRRIQ1, LRRIQ3, LRRK1, LRRK2, LRRN1, LRRN2, LRRN3, LRRN4, LRRN4CL, LRRTM1, LRRTM3, LRRTM4-AS1, LRSAM1,
LRTM1, LRTM2, LRWD1, LSAMP, LSG1, LSINCT5, LSM1, LSM10, LSM11, LSM12, LSM14A, LSM14B, LSM2, LSM3, LSM4, LSM5, LSM6, LSM7, LSM8, LSMEM1, LSMEM2, LSP1, LSP1P2, LSP1P4, LSR,
LSS, LST1, LTA, LTA4H, LTAP1, LTB, LTB4R, LTB4R2, LTBP1, LTBP2, LTBP3, LTBP4, LTBR, LTC4S, LTF, LTK, LTN1, LTO1, LTO1P1, LTV1, LTV1P1, LUADT1, LUARIS, LUC7L, LUC7L2,
LUC7L3, LUCAT1, LUM, LURAP1, LURAP1L, LURAP1L-AS1, LUZP1, LUZP2, LUZP4P1, LXN, LY6D, LY6E, LY6G5B, LY6G5C, LY6G6D, LY6H, LY6K, LY6L, LY6S-AS1, LY75, LY75-CD302, LY86, LY86-AS1, LY9, LY96,
LYAR, LYG2, LYL1, LYN, LYNX1, LYPD1, LYPD3, LYPD4, LYPD5, LYPD6, LYPD6B, LYPD8, LYPLA1, LYPLA2, LYPLAL1, LYPLAL1-DT, LYRM1, LYRM2, LYRM4, LYRM4-AS1, LYRM7, LYRM9, LYSET, LYSMD1, LYSMD2,
LYSMD3, LYSMD4, LYST, LYVE1, LYZ, LYZL4, LZIC, LZTFL1, LZTR1, LZTS1, LZTS2, LZTS3, M1AP, M6PR, MAB21L2, MAB21L3, MAB21L4, MACC1, MACC1-AS1, MACC1-OT1, MACF1, MACIR, MACO1, MACROD1, MACROD2,
MACROH2A1, MACROH2A2, MAD1L1, MAD2L1, MAD2L1BP, MAD2L2, MADCAM1, MADD, MADD-AS1, MAEA, MAEL, MAF, MAF1, MAFA, MAFB, MAFF, MAFG, MAFG-AS1, MAFK, MAFTRR, MAG, MAGEA11, MAGEA12, MAGEB1, MAGEB10,
MAGEB17, MAGEB2, MAGEC1, MAGEC3, MAGED1, MAGED2, MAGEE1, MAGEF1, MAGEH1, MAGEL2, MAGI1, MAGI1-IT1, MAGI2, MAGI2-AS3, MAGI3, MAGIX, MAGOH, MAGOH-DT, MAGOHB, MAGT1, MAHAC, MAIP1, MAJIN, MAK, MAK16,
MAL, MAL2, MALAT1, MALL, MALRD1, MALRD1-AS1, MALSU1, MALT1, MALT1-AS1, MAMDC2-AS1, MAMDC4, MAML1, MAML2, MAML3, MAMLD1, MAMSTR, MAN1A1, MAN1A2, MAN1B1, MAN1B1-DT, MAN1C1, MAN2A1, MAN2A2, MAN2B1, MAN2B2,
MAN2C1, MANBA, MANBAL, MANCR, MANEA, MANEA-DT, MANEAL, MANEALP1, MANF, MANSC1, MAOA, MAOB, MAP1A, MAP1B, MAP1LC3A, MAP1LC3B, MAP1LC3B2, MAP1S, MAP2, MAP2K1, MAP2K2, MAP2K3, MAP2K4, MAP2K4P1, MAP2K5,
MAP2K5-DT, MAP2K6, MAP2K7, MAP3K1, MAP3K10, MAP3K11, MAP3K12, MAP3K13, MAP3K14, MAP3K15, MAP3K19, MAP3K2, MAP3K2-DT, MAP3K20, MAP3K20-AS1, MAP3K21, MAP3K3, MAP3K4, MAP3K4-AS1, MAP3K5, MAP3K5-AS1, MAP3K6, MAP3K7, MAP3K7CL, MAP3K8,
MAP3K9, MAP3K9-DT, MAP4, MAP4K1, MAP4K1-AS1, MAP4K2, MAP4K3, MAP4K3-DT, MAP4K4, MAP4K5, MAP6, MAP6D1, MAP7, MAP7-AS1, MAP7D1, MAP7D2, MAP7D3, MAP9, MAPDA, MAPK1, MAPK10, MAPK11, MAPK12, MAPK13, MAPK14,
MAPK15, MAPK1IP1L, MAPK3, MAPK4, MAPK6, MAPK6-DT, MAPK7, MAPK8, MAPK8IP1, MAPK8IP2, MAPK8IP3, MAPK8IP3-AS1, MAPK9, MAPK9-DT, MAPKAP1, MAPKAPK2, MAPKAPK3, MAPKAPK5, MAPKAPK5-AS1, MAPKBP1, MAPRE1, MAPRE2, MAPRE3, MAPT, MAPT-IT1,
MARCHF1, MARCHF10, MARCHF10-AS1, MARCHF10-DT, MARCHF11, MARCHF2, MARCHF3, MARCHF4, MARCHF5, MARCHF6, MARCHF6-DT, MARCHF7, MARCHF8, MARCHF9, MARCKS, MARCKSL1, MARCO, MARCOL, MARF1, MARK1, MARK2, MARK2P19, MARK3, MARK3P1, MARK4,
MARS1, MARS2, MARVELD1, MARVELD2, MARVELD3, MASCRNA, MASP2, MAST1, MAST2, MAST3, MAST4, MASTL, MAT1A, MAT2A, MAT2B, MATCAP1, MATCAP2, MATK, MATN1, MATN1-AS1, MATN2, MATN3, MATN4, MATR3, MAU2,
MAVS, MAX, MAX-AS1, MAZ, MB, MB21D2, MBD1, MBD2, MBD3, MBD3L1, MBD4, MBD5, MBD6, MBIP, MBL1P, MBL2, MBLAC1, MBLAC2, MBNL1, MBNL1-AS1, MBNL2, MBNL3, MBOAT1, MBOAT2, MBOAT4,
MBOAT7, MBP, MBTD1, MBTPS1, MBTPS2, MC1R, MC3R, MC4R, MC5R, MCAM, MCAT, MCC, MCCC1, MCCC2, MCEE, MCEMP1, MCF2, MCF2L, MCF2L2, MCF2L2P1, MCFD2, MCFD2-AS1, MCHR1, MCHR2-AS1, MCIDAS,
MCL1, MCM10, MCM2, MCM3, MCM3AP, MCM3AP-AS1, MCM4, MCM5, MCM6, MCM7, MCM8, MCM8-AS1, MCM9, MCMBP, MCMDC2, MCOLN1, MCOLN2, MCOLN3, MCPH1, MCPH1-DT, MCRIP1, MCRIP2, MCRS1, MCTP1, MCTP2,
MCTS1, MCTS2, MCU, MCUB, MCUR1, MDC1, MDFI, MDFIC, MDFIC2, MDGA1, MDGA2, MDH1, MDH1B, MDH2, MDK, MDM2, MDM4, MDN1, MDP1, MDS2, ME1, ME2, ME3, MEA1, MEAF6,
MEAK7, MECOM, MECOM-AS1, MECP2, MECR, MED1, MED10, MED11, MED12, MED12L, MED13, MED13L, MED14, MED15, MED16, MED17, MED18, MED19, MED20, MED21, MED22, MED23, MED24, MED25, MED26,
MED27, MED28, MED28-DT, MED28P3, MED28P5, MED28P6, MED29, MED30, MED31, MED4, MED6, MED7, MED8, MED9, MEDAG, MEF2A, MEF2C, MEF2C-AS1, MEF2C-AS2, MEF2D, MEFV, MEG3, MEGF10, MEGF11, MEGF6,
MEGF8, MEGF9, MEI1, MEIG1, MEIKIN, MEIOB, MEIOC, MEIS1, MEIS1-AS2, MEIS2, MEIS3, MEIS3P2, MELK, MELTF, MELTF-AS1, MEMO1, MEMO1P4, MEN1, MEOX1, MEOX2, MEP1B, MEPCE, MERTK, MESD, MESDP1,
MESP1, MESP2, MEST, MESTIT1, MET, METAP1, METAP1D, METAP2, Metazoa_SRP, METRN, METRNL, METTL1, METTL13, METTL14, METTL14-DT, METTL15, METTL16, METTL17, METTL18, METTL21A, METTL21C, METTL22, METTL23, METTL24, METTL25,
METTL25B, METTL26, METTL27, METTL2A, METTL2B, METTL3, METTL4, METTL5, METTL5P3, METTL6, METTL8, METTL9, MEX3A, MEX3B, MEX3C, MEX3D, MFAP1, MFAP2, MFAP3, MFAP4, MFF, MFF-DT, MFGE8, MFHAS1, MFN1,
MFN2, MFNG, MFRP, MFSD1, MFSD11, MFSD12, MFSD2A, MFSD2B, MFSD6, MFSD6L, MFSD8, MGA, MGAM2, MGARP, MGAT1, MGAT2, MGAT3, MGAT4A, MGAT4B, MGAT4C, MGAT4D, MGAT5, MGAT5B, MGC12916, MGC16275,
MGLL, MGME1, MGMT, MGP, MGRN1, MGST1, MGST2, MGST3, MHENCR, MIA, MIA2, MIA2-AS1, MIA3, MIAT, MIATNB, MIB1, MIB2, MICA, MICA-AS1, MICAL1, MICAL2, MICAL3, MICALL1, MICALL2, MICB,
MICF, MICOS10, MICOS10-DT, MICOS13, MICU1, MICU2, MICU3, MID1, MID1IP1, MID2, MIDEAS, MIDEAS-AS1, MIDN, MIEF1, MIEF2, MIEN1, MIER1, MIER2, MIER3, MIF, MIF4GD, MIF4GD-DT, MIGA1, MIGA2, MIIP,
MILIP, MILR1, MIMS1, MIMS2, MIMT1, MINAR1, MINCR, MINDY1, MINDY2, MINDY2-DT, MINDY3, MINDY4, MINDY4B, MINK1, MINPP1, MIOS, MIOX, MIOXP1, MIP, MIPEP, MIPEPP3, MIPOL1, MIR1-1, MIR1-1HG, MIR100HG,
MIR101-2, MIR106AHG, MIR107, MIR10B, MIR1180, MIR1185-2, MIR1193, MIR1203, MIR1205, MIR1206, MIR1207, MIR1208, MIR1224, MIR1225, MIR1226, MIR1227, MIR1228, MIR1229, MIR122HG, MIR1237, MIR1238, MIR124-1HG, MIR124-2HG, MIR124-3, MIR1244-2,
MIR1244-3, MIR1244-4, MIR1245B, MIR1249, MIR1250, MIR1252, MIR1258, MIR125A, MIR125B1, MIR125B2, MIR126, MIR1260A, MIR1260B, MIR1265, MIR1266, MIR1268B, MIR1269B, MIR1271, MIR1272, MIR1273C, MIR1275, MIR1276, MIR1278, MIR1284, MIR1285-1,
MIR1289-1, MIR129-2, MIR1293, MIR1295A, MIR1297, MIR1299, MIR1301, MIR1302-3, MIR1302-8, MIR130A, MIR130AHG, MIR132, MIR1322, MIR1323, MIR133A1HG, MIR134, MIR1343, MIR135B, MIR137HG, MIR138-1, MIR138-2, MIR139, MIR140, MIR142HG, MIR145,
MIR146B, MIR1470, MIR148A, MIR149, MIR150, MIR151B, MIR152, MIR153-1, MIR153-2, MIR1537, MIR1538, MIR155HG, MIR17HG, MIR181A2HG, MIR181B2, MIR181C, MIR181D, MIR182, MIR183, MIR185, MIR186, MIR187, MIR188, MIR190A, MIR191,
MIR1910, MIR1915, MIR1915HG, MIR193A, MIR193B, MIR193BHG, MIR194-2HG, MIR196A1, MIR196A2, MIR1976, MIR199A1, MIR199A2, MIR199B, MIR200A, MIR200B, MIR200C, MIR200CHG, MIR202HG, MIR203A, MIR203B, MIR204, MIR205HG, MIR208A, MIR208B, MIR210,
MIR210HG, MIR2113HG, MIR2114, MIR2117HG, MIR212, MIR216B, MIR218-1, MIR219A1, MIR219A2HG, MIR219B, MIR223HG, MIR2276, MIR22HG, MIR2355, MIR23A, MIR23B, MIR2467, MIR25, MIR26A1, MIR26B, MIR27A, MIR27B, MIR298, MIR299, MIR301A,
MIR301B, MIR302D, MIR3074, MIR30A, MIR30C1, MIR30D, MIR30E, MIR3115, MIR3120, MIR3122, MIR3123, MIR3124, MIR3125, MIR3126, MIR3127, MIR3128, MIR3131, MIR3132, MIR3136, MIR3138, MIR3140, MIR3142, MIR3142HG, MIR3143, MIR3145,
MIR3147, MIR3147HG, MIR3148, MIR3150A, MIR3150BHG, MIR3151, MIR3153, MIR3154, MIR3155A, MIR3157, MIR3158-1, MIR3158-2, MIR3159, MIR3160-1, MIR3163, MIR3165, MIR3166, MIR3170, MIR3173, MIR3174, MIR3176, MIR3177, MIR3178, MIR3180-4, MIR3180-5,
MIR3181, MIR3182, MIR3183, MIR3185, MIR3186, MIR3187, MIR3188, MIR3189, MIR3190, MIR3193, MIR3195, MIR3196, MIR3197, MIR3198-1, MIR3199-2, MIR31HG, MIR32, MIR3202-1, MIR3202-2, MIR320A, MIR320C1, MIR323B, MIR324, MIR326, MIR328,
MIR329-2, MIR331, MIR337, MIR338, MIR339, MIR33A, MIR33B, MIR340, MIR342, MIR345, MIR346, MIR34AHG, MIR34B, MIR34C, MIR3529, MIR3613, MIR3617, MIR3619, MIR3621, MIR3622B, MIR3646, MIR3649, MIR3650, MIR3651, MIR3659,
MIR3659HG, MIR365A, MIR365BHG, MIR3661, MIR3663, MIR3663HG, MIR3664, MIR3665, MIR3667HG, MIR367, MIR3677, MIR3678, MIR3680-1, MIR3680-2, MIR3681HG, MIR3683, MIR3684, MIR3685, MIR3686, MIR3688-1, MIR3689B, MIR3689D2, MIR3689E, MIR3689F, MIR3690,
MIR370, MIR372, MIR373, MIR374B, MIR375, MIR376A1, MIR376A2, MIR376B, MIR376C, MIR377, MIR378A, MIR378B, MIR378C, MIR378D1, MIR378D2HG, MIR378G, MIR378H, MIR378J, MIR379, MIR381, MIR381HG, MIR384, MIR3907, MIR3908, MIR3909,
MIR3912, MIR3913-1, MIR3914-1, MIR3914-2, MIR3922, MIR3925, MIR3926-2, MIR3927, MIR3928, MIR3934, MIR3936, MIR3936HG, MIR3939, MIR3943, MIR3944, MIR3945, MIR3945HG, MIR3972, MIR3973, MIR3975, MIR3976HG, MIR409, MIR411, MIR421, MIR425,
MIR4251, MIR4252, MIR4254, MIR4255, MIR4257, MIR4258, MIR4259, MIR4261, MIR4262, MIR4265, MIR4268, MIR4269, MIR4272, MIR4273, MIR4274, MIR4276, MIR4277, MIR4280, MIR4282, MIR4285, MIR4286, MIR4287, MIR4289, MIR429, MIR4291,
MIR4292, MIR4293, MIR4294, MIR4295, MIR4296, MIR4297, MIR4299, MIR4300HG, MIR4301, MIR4309, MIR431, MIR4310, MIR4311, MIR4314, MIR4319, MIR432, MIR4322, MIR4323, MIR4324, MIR4325, MIR4326, MIR433, MIR4420, MIR4421, MIR4422HG,
MIR4425, MIR4430, MIR4431, MIR4432, MIR4432HG, MIR4434, MIR4435-1, MIR4435-2HG, MIR4436A, MIR4437, MIR4441, MIR4444-2, MIR4446, MIR4448, MIR4449, MIR4452, MIR4453HG, MIR4455, MIR4457, MIR4458HG, MIR4460, MIR4462, MIR4466, MIR4470, MIR4471,
MIR4472-1, MIR4474, MIR4477A, MIR4478, MIR4479, MIR4480, MIR4482, MIR4483, MIR4487, MIR4488, MIR4489, MIR4491, MIR4492, MIR4495, MIR4497, MIR4498, MIR4499, MIR449C, MIR4500, MIR4500HG, MIR4501, MIR4502, MIR4505, MIR4506, MIR4507,
MIR4508, MIR4512, MIR4513, MIR4515, MIR4519, MIR4520-2, MIR4521, MIR4522, MIR4524A, MIR4524B, MIR4525, MIR4526, MIR4530, MIR4531, MIR4533, MIR4535, MIR4536-1, MIR4537, MIR4538, MIR4539, MIR454, MIR4540, MIR455, MIR4632, MIR4634,
MIR4635, MIR4638, MIR4641, MIR4642, MIR4645, MIR4646, MIR4652, MIR4654, MIR4655, MIR4656, MIR4659B, MIR4664, MIR4665, MIR4666A, MIR4669, MIR4670, MIR4672, MIR4673, MIR4674, MIR4675, MIR4677, MIR4679-1, MIR4682, MIR4684, MIR4688,
MIR4690, MIR4692, MIR4695, MIR4696, MIR4697HG, MIR4703, MIR4706, MIR4710, MIR4715, MIR4716, MIR4717, MIR4725, MIR4726, MIR4727, MIR4728, MIR4729, MIR4733, MIR4733HG, MIR4734, MIR4736, MIR4737, MIR4739, MIR4740, MIR4742, MIR4744,
MIR4746, MIR4747, MIR4749, MIR4752, MIR4754, MIR4755, MIR4757, MIR4766, MIR4767, MIR4769, MIR4774, MIR4777, MIR4779, MIR4783, MIR4787, MIR4789, MIR4794, MIR4795, MIR4796, MIR4798, MIR4799, MIR485, MIR486-1, MIR487B, MIR490,
MIR493, MIR494, MIR4999, MIR499A, MIR499B, MIR5003, MIR5009, MIR503, MIR5087, MIR5088, MIR5089, MIR5091, MIR5093, MIR5094, MIR515-1, MIR517C, MIR5186, MIR5188, MIR5189, MIR5191, MIR5194, MIR5195, MIR520C, MIR532, MIR541,
MIR548AA1, MIR548AA2, MIR548AC, MIR548AI, MIR548AJ1, MIR548AL, MIR548AO, MIR548AP, MIR548AQ, MIR548AT, MIR548AW, MIR548B, MIR548BB, MIR548C, MIR548D1, MIR548D2, MIR548H2, MIR548H3, MIR548H4, MIR548H5, MIR548J, MIR548O, MIR548S, MIR548T, MIR548X2,
MIR548XHG, MIR550B1, MIR551A, MIR554, MIR5571, MIR5583-1, MIR5586, MIR5587, MIR5588, MIR559, MIR563, MIR567, MIR5680, MIR5681A, MIR5682, MIR5684, MIR5689HG, MIR5690, MIR5691, MIR5692A1, MIR5695, MIR5696, MIR5698, MIR5699, MIR570

Factor: RUNX1 (RUNX family transcription factor 1)
